GO term: male meiosis chromosome separation
Species: Macaca mulatta
Database: Gene Ontology annotations
Description: The process in which paired chromosomes are physically detached from each other during male meiosis.
Identifier: GO:0051308
Synonyms: chromosome separation during male meiosis; male meiosis chromosome resolution
Parent terms: is a male meiosis chromosome segregation; is a meiotic chromosome separation
Aspect: biological process
Evidence codes: IBA biological aspect of ancestor; IEA electronic annotation

Genes annotated directly (1):
- M1AP (meiosis 1 associated protein): involved in, IBA; IEA
